Breast_Jazaeri02_1430DownRegulated
Homo sapiens, GeneSigDB

Fig. 3. Molecular profiles of all 61 tumors as defined by the 110 nonredundant genes whose expression statistically significantly differentiates BRCA1 and BRCA2 tumors (P<.0001).

Tissue: Breast
Study organism: Human
Platform: Custom cDNA Array
Source paper: PMID 12096084, Figure3-11

Genes (51):
- NRP2 (neuropilin 2)
- ATF5 (activating transcription factor 5)
- FAF2 (Fas associated factor family member 2)
- YTHDC2 (YTH N6-methyladenosine RNA binding protein C2)
- RP11-645C24.1
- GFM2 (GTP dependent ribosome recycling factor mitochondrial GFM2)
- UFM1 (ubiquitin fold modifier 1)
- TCF4 (transcription factor 4)
- RPS6KA2 (ribosomal protein S6 kinase A2)
- RPRD1A (regulation of nuclear pre-mRNA domain containing 1A)
- LAIR1 (leukocyte associated immunoglobulin like receptor 1)
- TMEM134 (transmembrane protein 134)
- SYT17 (synaptotagmin 17)
- ZFP28 (ZFP28 zinc finger protein)
- DAP3 (death associated protein 3)
- CSRP2 (cysteine and glycine rich protein 2)
- PMEPA1 (prostate transmembrane protein, androgen induced 1)
- IL7 (interleukin 7)
- SEC13 (SEC13 homolog, nuclear pore and COPII component)
- AMPD2 (adenosine monophosphate deaminase 2)
- PDE6A (phosphodiesterase 6A)
- MAST1 (microtubule associated serine/threonine kinase 1)
- RGS16 (regulator of G protein signaling 16)
- RSRP1 (arginine and serine rich protein 1)
- RYBP (RING1 and YY1 binding protein)
- ZNF24 (zinc finger protein 24)
- DHCR24 (24-dehydrocholesterol reductase)
- MMADHC (metabolism of cobalamin associated D)
- ANP32B (acidic nuclear phosphoprotein 32 family member B)
- TRMT6 (tRNA methyltransferase 6 non-catalytic subunit)
- KALRN (kalirin RhoGEF kinase)
- GOLGA7 (golgin A7)
- ARGLU1 (arginine and glutamate rich 1)
- IDH2 (isocitrate dehydrogenase (NADP(+)) 2)
- NCOA1 (nuclear receptor coactivator 1)
- RGS1 (regulator of G protein signaling 1)
- HBG2 (hemoglobin subunit gamma 2)
- AUP1 (AUP1 lipid droplet regulating VLDL assembly factor)
- CD83 (CD83 molecule)
- WNT2 (Wnt family member 2)
- SUGP2 (SURP and G-patch domain containing 2)
- RBM33 (RNA binding motif protein 33)
- KDR (kinase insert domain receptor)
- ARF1 (ARF GTPase 1)
- SCN2B (sodium voltage-gated channel beta subunit 2)
- ENPP1 (ectonucleotide pyrophosphatase/phosphodiesterase 1)
- RBMS1 (RNA binding motif single stranded interacting protein 1)
- MMP13 (matrix metallopeptidase 13)
- GNL3L (G protein nucleolar 3 like)
- RAB1A (RAB1A, member RAS oncogene family)
- COCH (cochlin)
